microcytic anemia
Drosophila melanogaster, Alliance of Genome Resources disease annotations

An anemia that is characterized by a low normal mean corpuscular volume (MCV) (less than 80 fL) and is defined by the presence of small, often hypochromic, red blood cells in a peripheral blood smear.

Identifier: DOID:11252
Synonyms: Anemia, Hypochromic Microcytic, with Defect in Iron Metabolism; IRIDA; Iron-Handling Disorder, Hereditary; Iron-Refractory Iron Deficiency Anemia; Pseudo-Iron-Deficiency Anemia; TMPRSS6-RELATED CONDITION
Parent terms: is a anemia
Child terms with annotated genes: hypochromic microcytic anemia (13); thalassemia (16); hemolytic disease of the fetus (4); sideroblastic anemia (10)
Evidence codes: IEA electronic annotation

Associated genes (2):
- shi (shibire): implicated via orthology, IEA based on Dnm2 (Mmu)
- Drp1 (Dynamin related protein 1): implicated via orthology, IEA based on VPS1 (Sce)

Further genes annotated to more specific terms (36):
- ABCB7 (ATP binding cassette subfamily B member 7)
- Ae2 (Anion exchanger 2)
- Alas (Aminolevulinate synthase)
- Appl (beta amyloid protein precursor-like)
- ATP7 (ATP7)
- Calr (Calreticulin)
- CG2100 (uncharacterized protein)
- Cph (Chronophage)
- Eph (Eph receptor tyrosine kinase)
- GATAd (GATAd)
- glob1 (globin 1)
- Gpxl (Glutathione peroxidase-like)
- Grx5 (Glutaredoxin 5)
- GstT1 (Glutathione S transferase T1)
- GstT2 (Glutathione S transferase T2)
- GstT3 (Glutathione S transferase T3)
- GstT4 (Glutathione S transferase T4)
- HBS1 (HBS1)
- Hsc20 (Heat shock protein cognate 20)
- Hsc70-5 (Heat shock protein 70 cognate 5)
- Irp-1A (Iron regulatory protein 1A)
- Irp-1B (Iron regulatory protein 1B)
- ItgaPS4 (Integrin alphaPS4 subunit)
- LBR (Lamin B receptor)
- LeuRS-m (Leucyl-tRNA synthetase, mitochondrial)
- Mvl (Malvolio)
- Piezo (piezo)
- PPP1R15 (Protein phosphatase 1 regulatory subunit 15)
- Pus1 (Pseudouridine synthase 1)
- Pzl (Piezo-like)
- scb (scab)
- srp (serpent)
- Tip60 (Tat interactive protein 60kDa)
- Tsf2 (Transferrin 2)
- TyrRS-m (Tyrosyl-tRNA synthetase, mitochondrial)
- XNP (XNP)
